cardiac tamponade
Homo sapiens, Harmonizome dataset DISEASES Text-mining Gene-Disease Association Evidence Scores

A pericardial effusion in which fluid accumulates in the pericardium (the sac in which the heart is enclosed) and the pericardial spaces fills up faster than the pericardial sac can stretch. (Human Disease Ontology, DOID_115)

Set type: disease
Association: gene-disease associations from automated text-mining of biomedical literature
Measurement: association by text-mining

Genes (60):
KLHL27 PWP1 NPPA PLAT RIN3 AVP PCLAF REN F2 RAP2A JUP ADA SERPINB6 SCYL1 SHD HRC OCM2 RAET1E OCM PIK3C2A ACE F8 GJC1 TBCE GPR83
TMTC1 GJA5 SLC67A1 ACSL1 F7 CRP NOTCH1 LST1 PIDD1 PMM2 DSPP GNB1 NMT1 GP2 KCNAB2 F13A1 ARRB1 CD4 TGM4 TNNT2 ITGA2B FLCN TNNI3 IL1RN DCT
SERPINC1 H2AC20 H2AC19 H2AC18 CD38 TRIM21 HSPG2 IL6 MLX PNP
